Organism: Homo sapiens
Source: Enrichr library Rummagene kinases
Set type: gene sets mined from supplementary tables of open-access papers
Resource: https://rummagene.com/

Genes (24):
BIRC3, CALR, MED12, CHD8, ATM, CD79A, FGFR3, NFE2, TET1, GNAI2, IKZF1, U2AF1, JAK3, PIK3R1, RASA2, PRKD2, SETBP1, EPOR, SMC1A, STAT5B, ZAP70, CUX1, DTX1, KRAS

Set: PMC10126922-mmc1.docx-0-ABL1 ABL1
Study: PMC10126922
